# positive regulation of autophagosome assembly (GO:2000786)

Organism: Homo sapiens
Source: miEAA, GO Annotations indirect mature

microRNAs (361):
hsa-let-7b-5p, hsa-miR-1-3p, hsa-miR-100-5p, hsa-miR-101-3p, hsa-miR-101-5p, hsa-miR-106a-5p, hsa-miR-106b-5p, hsa-miR-10a-5p, hsa-miR-10b-5p, hsa-miR-1185-5p, hsa-miR-1193, hsa-miR-1207-5p, hsa-miR-122-5p, hsa-miR-1227-3p, hsa-miR-1228-3p, hsa-miR-122b-3p, hsa-miR-1233-3p, hsa-miR-1237-5p, hsa-miR-1238-5p, hsa-miR-124-3p, hsa-miR-1252-3p, hsa-miR-125a-5p, hsa-miR-125b-2-3p, hsa-miR-125b-5p, hsa-miR-1260a,
hsa-miR-1260b, hsa-miR-1267, hsa-miR-127-5p, hsa-miR-1276, hsa-miR-132-3p, hsa-miR-1324, hsa-miR-133a-3p, hsa-miR-135a-5p, hsa-miR-135b-5p, hsa-miR-136-3p, hsa-miR-139-3p, hsa-miR-142-5p, hsa-miR-146b-3p, hsa-miR-148a-5p, hsa-miR-148b-5p, hsa-miR-16-2-3p, hsa-miR-16-5p, hsa-miR-17-5p, hsa-miR-186-5p, hsa-miR-187-5p, hsa-miR-188-3p, hsa-miR-190a-3p, hsa-miR-1914-5p, hsa-miR-192-5p, hsa-miR-193b-3p,
hsa-miR-195-3p, hsa-miR-1976, hsa-miR-198, hsa-miR-203a-3p, hsa-miR-205-3p, hsa-miR-20a-5p, hsa-miR-20b-3p, hsa-miR-20b-5p, hsa-miR-21-3p, hsa-miR-21-5p, hsa-miR-2116-5p, hsa-miR-2117, hsa-miR-215-5p, hsa-miR-218-5p, hsa-miR-219a-1-3p, hsa-miR-219b-3p, hsa-miR-22-5p, hsa-miR-221-3p, hsa-miR-222-3p, hsa-miR-224-3p, hsa-miR-25-3p, hsa-miR-26b-5p, hsa-miR-29a-3p, hsa-miR-29a-5p, hsa-miR-29b-3p,
hsa-miR-29c-3p, hsa-miR-302a-3p, hsa-miR-302b-3p, hsa-miR-302c-3p, hsa-miR-302c-5p, hsa-miR-302d-3p, hsa-miR-302e, hsa-miR-3064-5p, hsa-miR-30b-5p, hsa-miR-3120-3p, hsa-miR-3121-3p, hsa-miR-3135a, hsa-miR-3137, hsa-miR-3144-3p, hsa-miR-3156-3p, hsa-miR-3168, hsa-miR-3174, hsa-miR-3175, hsa-miR-3180, hsa-miR-3180-3p, hsa-miR-3190-3p, hsa-miR-3190-5p, hsa-miR-3192-3p, hsa-miR-3196, hsa-miR-32-3p,
hsa-miR-32-5p, hsa-miR-320a-3p, hsa-miR-323a-3p, hsa-miR-324-5p, hsa-miR-340-5p, hsa-miR-345-3p, hsa-miR-34a-3p, hsa-miR-34a-5p, hsa-miR-34c-5p, hsa-miR-3606-3p, hsa-miR-3609, hsa-miR-361-5p, hsa-miR-3617-3p, hsa-miR-363-3p, hsa-miR-3646, hsa-miR-3658, hsa-miR-3659, hsa-miR-3662, hsa-miR-367-3p, hsa-miR-367-5p, hsa-miR-3672, hsa-miR-3675-3p, hsa-miR-3679-5p, hsa-miR-3688-3p, hsa-miR-3692-3p,
hsa-miR-370-3p, hsa-miR-370-5p, hsa-miR-3714, hsa-miR-372-3p, hsa-miR-373-3p, hsa-miR-374a-3p, hsa-miR-376a-3p, hsa-miR-376b-3p, hsa-miR-377-3p, hsa-miR-377-5p, hsa-miR-3910, hsa-miR-3920, hsa-miR-3926, hsa-miR-3927-3p, hsa-miR-3928-5p, hsa-miR-3942-3p, hsa-miR-3942-5p, hsa-miR-425-5p, hsa-miR-4251, hsa-miR-4252, hsa-miR-4270, hsa-miR-4273, hsa-miR-4276, hsa-miR-4280, hsa-miR-4286,
hsa-miR-4287, hsa-miR-4290, hsa-miR-4310, hsa-miR-4323, hsa-miR-4424, hsa-miR-4436b-3p, hsa-miR-4441, hsa-miR-4443, hsa-miR-4445-3p, hsa-miR-4457, hsa-miR-4488, hsa-miR-449a, hsa-miR-449b-5p, hsa-miR-4504, hsa-miR-451b, hsa-miR-4525, hsa-miR-4528, hsa-miR-4534, hsa-miR-4632-5p, hsa-miR-4635, hsa-miR-4650-3p, hsa-miR-4653-3p, hsa-miR-4658, hsa-miR-4659a-3p, hsa-miR-4659a-5p,
hsa-miR-4659b-3p, hsa-miR-4659b-5p, hsa-miR-4667-3p, hsa-miR-4668-3p, hsa-miR-4668-5p, hsa-miR-4677-5p, hsa-miR-4683, hsa-miR-4684-3p, hsa-miR-4684-5p, hsa-miR-4685-3p, hsa-miR-4687-3p, hsa-miR-4694-3p, hsa-miR-4697-5p, hsa-miR-4703-5p, hsa-miR-4716-3p, hsa-miR-4717-3p, hsa-miR-4731-3p, hsa-miR-4732-5p, hsa-miR-4735-5p, hsa-miR-4753-3p, hsa-miR-4755-3p, hsa-miR-4758-3p, hsa-miR-4758-5p, hsa-miR-4760-3p, hsa-miR-4761-3p,
hsa-miR-4762-3p, hsa-miR-4763-3p, hsa-miR-4786-5p, hsa-miR-4789-3p, hsa-miR-4793-3p, hsa-miR-4796-3p, hsa-miR-4797-5p, hsa-miR-4801, hsa-miR-4802-3p, hsa-miR-4802-5p, hsa-miR-488-5p, hsa-miR-493-3p, hsa-miR-5000-5p, hsa-miR-500a-5p, hsa-miR-501-5p, hsa-miR-5010-5p, hsa-miR-5011-5p, hsa-miR-504-5p, hsa-miR-506-3p, hsa-miR-508-5p, hsa-miR-5088-3p, hsa-miR-511-3p, hsa-miR-513a-3p, hsa-miR-513c-3p, hsa-miR-5190,
hsa-miR-5193, hsa-miR-5197-5p, hsa-miR-519d-3p, hsa-miR-520a-3p, hsa-miR-520b-3p, hsa-miR-520c-3p, hsa-miR-520d-3p, hsa-miR-520e-3p, hsa-miR-522-3p, hsa-miR-526b-3p, hsa-miR-526b-5p, hsa-miR-542-3p, hsa-miR-545-3p, hsa-miR-548ac, hsa-miR-548ae-3p, hsa-miR-548ah-3p, hsa-miR-548ah-5p, hsa-miR-548aj-3p, hsa-miR-548al, hsa-miR-548am-3p, hsa-miR-548aq-3p, hsa-miR-548at-5p, hsa-miR-548au-3p, hsa-miR-548az-5p, hsa-miR-548bb-3p,
hsa-miR-548c-3p, hsa-miR-548d-3p, hsa-miR-548e-5p, hsa-miR-548h-3p, hsa-miR-548j-3p, hsa-miR-548s, hsa-miR-548t-5p, hsa-miR-548v, hsa-miR-548x-3p, hsa-miR-548z, hsa-miR-550b-2-5p, hsa-miR-552-5p, hsa-miR-5582-5p, hsa-miR-5584-3p, hsa-miR-5586-3p, hsa-miR-5590-3p, hsa-miR-5590-5p, hsa-miR-561-3p, hsa-miR-5682, hsa-miR-5687, hsa-miR-5690, hsa-miR-5701, hsa-miR-571, hsa-miR-574-5p, hsa-miR-580-3p,
hsa-miR-585-5p, hsa-miR-6079, hsa-miR-6086, hsa-miR-633, hsa-miR-6499-3p, hsa-miR-6501-3p, hsa-miR-6504-5p, hsa-miR-6507-5p, hsa-miR-6512-3p, hsa-miR-6514-5p, hsa-miR-6515-3p, hsa-miR-6515-5p, hsa-miR-655-5p, hsa-miR-656-3p, hsa-miR-660-3p, hsa-miR-671-5p, hsa-miR-6720-5p, hsa-miR-6729-3p, hsa-miR-6734-3p, hsa-miR-6735-5p, hsa-miR-6754-5p, hsa-miR-6758-5p, hsa-miR-6760-5p, hsa-miR-6771-3p, hsa-miR-6779-3p,
hsa-miR-6790-5p, hsa-miR-6794-5p, hsa-miR-6798-5p, hsa-miR-6800-5p, hsa-miR-6801-5p, hsa-miR-6805-5p, hsa-miR-6806-3p, hsa-miR-6808-3p, hsa-miR-6809-3p, hsa-miR-6810-3p, hsa-miR-6814-5p, hsa-miR-6816-5p, hsa-miR-6828-5p, hsa-miR-6831-5p, hsa-miR-6832-5p, hsa-miR-6849-3p, hsa-miR-6856-5p, hsa-miR-6864-3p, hsa-miR-6871-3p, hsa-miR-6874-3p, hsa-miR-6875-3p, hsa-miR-6879-5p, hsa-miR-6881-3p, hsa-miR-6882-5p, hsa-miR-6887-3p,
hsa-miR-6893-3p, hsa-miR-6894-5p, hsa-miR-7-5p, hsa-miR-7106-3p, hsa-miR-7109-3p, hsa-miR-7150, hsa-miR-7151-3p, hsa-miR-7154-3p, hsa-miR-7156-5p, hsa-miR-7157-5p, hsa-miR-7162-3p, hsa-miR-759, hsa-miR-765, hsa-miR-766-3p, hsa-miR-766-5p, hsa-miR-767-5p, hsa-miR-769-5p, hsa-miR-7703, hsa-miR-7843-5p, hsa-miR-7973, hsa-miR-7974, hsa-miR-8082, hsa-miR-8485, hsa-miR-877-3p, hsa-miR-885-3p,
hsa-miR-889-5p, hsa-miR-890, hsa-miR-892b, hsa-miR-9-5p, hsa-miR-921, hsa-miR-92a-3p, hsa-miR-92b-3p, hsa-miR-93-5p, hsa-miR-944, hsa-miR-96-5p, hsa-miR-99b-5p
